GO term: pore complex assembly
Species: Danio rerio
Database: Gene Ontology annotations
Description: The aggregation, arrangement and bonding together of a set of components to form a pore complex. A pore complex is a small opening in a membrane that allows the passage of liquids and/or gases.
Identifier: GO:0046931
Synonyms: pore biosynthesis; pore formation
Parent terms: is a protein-containing complex assembly
Child terms with annotated genes: nuclear pore complex assembly (3)
Aspect: biological process
Evidence codes: IBA biological aspect of ancestor; IEA electronic annotation

Genes annotated directly (4):
- tspan33b (tetraspanin 33b): involved in, IEA
- tspan33a (tetraspanin 33a): involved in, IEA
- pdzd11 (PDZ domain containing 11): involved in, IBA; IEA
- apnl (actinoporin-like protein): involved in, IEA

Further genes annotated to more specific terms (3):
ahctf1, nup93, nup107
